Organism: Mus musculus
Source: DoRothEA, low-confidence levels D and E
Confidence scale: A (highest, curated) to E (lowest, predicted from motifs or co-expression)

Confidence D, positive mode of regulation (397):
Ppp2r2b, Arid1b, Lrp1b, Sema6d, Kalrn, Galnt14, Runx1, Zfp407, Cux2, Nav2, Ksr2, Cadm2, Mctp2, Gse1, Mdga2, Fhod3, Pcsk2, Mecom, Dst, Rnf150, Cdk14, Clasp2, Ryr2, Mbd5, Pde4d,
Rbm19, Thsd7a, Cpne8, Cep128, Esrrg, Ncam2, Dmxl2, Asap1, Aff3, Brinp1, Slit3, Mctp1, Immp2l, Alcam, Fggy, Prkg1, Shisa9, Ccdc178, Efna5, Cnbd1, Inpp4b, Ntm, Chn1, Myrip, Syt1,
Zfp385b, Pcdh19, Sema6a, Tmem132b, AW554918, Cntnap2, Tafa1, Snd1, Dnah9, Macrod2, Gria1, Galntl6, Cblb, Trappc9, Plcl1, Lpp, Vav3, Nrg1, Anks1b, Robo1, Rgs6, Spock1, Dcc, Nkain2, Pard3b,
Focad, Hdac9, Dnah7a, Plcb4, Hivep3, Atp10b, Sorcs1, Piezo2, Galnt13, Ntrk3, Cacna2d1, Cacna1c, Mgat4c, Nrxn3, Pou6f2, Rapgef5, Reln, Grb14, Trps1, Dpp6, Nrp2, Hmcn1, Acoxl, Adgrb3, Tenm2,
Nedd4l, Atrnl1, Dock10, Rbms1, Chn2, Cit, Rad51b, Etl4, Plcb1, Shank2, Sv2b, Fhit, Cacnb2, Agmo, Nrcam, Csmd1, Rbfox3, Dock1, Erc2, Ctnna3, Arpp21, Ssbp2, Arhgap26, Cadps2, Tead1,
Slc35f1, Dtna, Arhgap24, Sox2, Cdh20, Rapgef4, Myt1l, Grm8, Grin2b, Nxph1, Ryr3, Agap1, Alk, Exoc6b, Kdm4c, Sdk1, Scaper, Ank3, Chrm3, Rbfox1, Pde4b, Adamtsl1, Adarb2, Frmd3, Msr1,
Fstl5, Dync1i1, Xirp2, Nrg3, Ppfia2, Ptprm, Trpm3, Ptprd, Dgkg, Dab1, Nbas, Myc, Prkd1, Tmtc1, Caln1, Adgrl3, Cntn3, Dgkb, Arhgap15, Ptprt, Prex1, Col1a2, Slit2, Gmds, Cep112,
Dync2h1, Pepd, Marchf1, Reps2, Unc80, Ctbs, Hnf4g, Sox9, Smarca2, Creb5, Prkag2, Rftn1, Dgki, Erc1, Zmiz1, Grip1, Adgrl2, Pam, Rbms3, Fgf12, Large1, Esr1, Grid2, Dmd, Bhlhe40,
Npas3, Thsd7b, Zfp423, Ntng1, Spag17, Nfia, Gli3, Sox6, Fmn2, Oxr1, Zfp536, Pcdh15, Limch1, Sorcs3, Camkmt, Fyn, Tns3, Gadl1, Phactr1, Ctnnd2, Gabbr2, Frmd4a, Kcnma1, Rergl, Zbtb16,
Tacc2, Tg, Dnah11, Rbpj, Msi2, Ghr, Col14a1, Cacna1a, Sergef, Ephb1, Bnc2, Kcnh7, Emcn, Mef2c, Wscd1, Malrd1, Prpf31, Prkn, Pde1a, Myo1b, Enox2, Sema3a, Plxna4, Nlgn1, Glis3,
Ccser1, Rpgr, Neo1, Erbb4, Tmem108, Fam135b, Sox5, Epha6, Tenm1, Slc8a1, Cdh18, Sipa1l3, Tmem117, Cacna2d3, Prkch, Adamts18, Pclo, Dok5, Aldh1a2, Tusc3, Zbtb20, Pdzrn4, Fign, Egln3, Zpld1,
Tmc1, Auts2, Bcas3, Ano2, Foxp2, Kcnh8, Magi1, Ebf1, Tenm4, Pip4k2a, Ralyl, Map2, Rims2, Grin2a, Zfpm2, Tcf12, Itpr2, Nrxn1, Sntg1, Gpm6a, Ccdc171, Mad1l1, Pcdh7, Etv6, Mast4,
Slco3a1, Ajap1, Lingo2, Ca10, Sipa1l1, Arid5b, Qtman, Ptk2, Psd3, Galnt17, Unc5d, Bank1, Adcy2, Dio2, Nfasc, Gramd1b, Dnah7c, Unc13c, Itpr1, Spag16, Pcsk5, Spidr, Sgcd, Phldb2, Cdh8,
Dock2, Jazf1, Ush2a, Prkce, Lingo1, Kcnq3, Xylt1, Cps1, Nell2, Ldb2, Satb1, Akap6, Kcnip4, Dnah7b, Dysf, Fto, Utrn, Csmd3, Exoc4, Cpne4, Mitf, Gas7, Igf1r, Pde1c, Smyd3,
Tprg1, Cdh12, Arhgef28, Cacna1d, Abca13, Atp2b2, Negr1, Dpp10, Erg, Tafa2, Dlg2, Angpt1, Cntn4, Zfp365, Tln2, Pcnx2, Trio, Pacrg, Magi2, Mpped2, Lrrtm4, Grm7, Naaladl2, Fam184a, Iqcj,
Sgcz, Robo2, Rorb, Lsamp, Grik2, Mid1, Tcf4, Lrba, Tmem232, Ctnna2, Cntn5, Gabrg2, Mical2, Cdh9, Wdr72, Myo16, Adgrv1, Filip1l, Lrp2, Ncald, Pappa2, Arb2a

Transcription factor: Nme2 (NME/NM23 nucleoside diphosphate kinase 2)
